# Hermansky-Pudlak syndrome 10

Organism: Xenopus tropicalis
Source: Alliance of Genome Resources disease annotations
Evidence codes: IEA electronic annotation

A Hermansky-Pudlak syndrome characterized by infantile onset of immunodeficiency, oculocutaneous albinism, and severe neurologic impairment, including severely delayed global development and intractable seizures that has material basis in homozygous mutation in the AP3D1 gene on chromosome 19p13.

Associated genes (1):
- ap3d1 (adaptor related protein complex 3 subunit delta 1): implicated via orthology, IEA based on AP3D1 (Hsa)

Identifier: DOID:0061300
Synonyms: AP3D1-RELATED CONDITION; HPS10
Parent terms: is a Hermansky-Pudlak syndrome
